# organelle fusion

Organism: Mus musculus
Source: Gene Ontology annotations
Aspect: biological process
Evidence codes: IBA biological aspect of ancestor; IEA electronic annotation; IGI genetic interaction; ISO sequence orthology

The creation of a single organelle from two or more organelles.

Genes annotated directly (6):
- Cyp26c1 (cytochrome P450, family 26, subfamily c, polypeptide 1): acts upstream of or within, IGI with Cyp26a1 PMID:17067568
- Stx12 (syntaxin 12): involved in, IEA
- Stx4a (syntaxin 4A (placental)): involved in, IEA; ISO
- Stx7 (syntaxin 7): involved in, IEA
- Vps11 (VPS11, CORVET/HOPS core subunit): involved in, IBA
- Vps18 (VPS18 CORVET/HOPS core subunit): involved in, IBA

Further genes annotated to more specific terms (152):
Afg3l1, Afg3l2, Ankfy1, Arl8b, Atl1, Atl2, Atl3, Atp13a2, AU040320, Bak1, Bax, Bcl2a1a, Bcl2a1d, Bet1, Bloc1s6, Bnip1, C2cd5, C9orf72, Cav2, Chchd3, Chmp1a, Chmp1b, Chmp1b2, Chmp2a, Chmp2b,
Chmp3, Chmp4b, Chmp4c, Chmp5, Chmp6, Chmp7, Cidea, Cideb, Cidec, Cln3, Clstn3, Cltrn, Diaph3, Dram1, Dysf, Eea1, Epg5, Fundc1, Gdap1, Gnai3, Gosr1, Gosr2, Hid1, Ldah, Lmx1b,
Mcl1, Mfn1, Mfn2, Miga1, Miga2, Mims1, Myh10, Myh9, Nkd2, Nme3, Oma1, Opa1, Parl, Pcdhga3, Pikfyve, Pip4k2a, Pip4k2b, Pip4k2c, Pla2g5, Pld6, Plekhm1, Plekhm2, Pnpla2, Prrt2, Rab14,
Rab20, Rab2a, Rab34, Rab39a, Rab4b, Rab7, Rab7b, Rab8a, Rcc1l, Rubcnl, Rufy1, Rufy4, Samd9l, Sec22b, Sirt3, Snap23, Snap25, Snap29, Snap47, Snapin, Snca, Snph, Sox30, Spg11, Stoml2,
Stx11, Stx16, Stx17, Stx19, Stx1a, Stx1b, Stx2, Stx3, Stx5a, Stx6, Stx8, Stxbp1, Stxbp2, Stxbp6, Syde1, Syt1, Syt11, Syt4, Syt7, Tgfbrap1, Thg1l, Tlk1, Tmem175, Tom1, Tprg1l,
Trabd, Trarg1, Unc13a, Uso1, Usp30, Uvrag, Vamp1, Vamp2, Vamp3, Vamp4, Vamp7, Vamp8, Vamp9, Vav3, Vcpip1, Vps16, Vps33a, Vps39, Vps41, Vps4a, Vps8, Vti1a, Vti1b, Yipf4, Yipf5,
Yipf7, Ykt6

Identifier: GO:0048284
Parent terms: is a organelle organization
Child terms with annotated genes: mitochondrial fusion (27); synaptic vesicle to endosome fusion (5); lipid tube assembly involved in organelle fusion (1); organelle membrane fusion (122); vacuole fusion (15); lipid droplet fusion (6)
